Organism: Homo sapiens
Source: Enrichr library PheWeb 2019
Set type: genes mapped to variants associated with a trait
Resource: http://pheweb.sph.umich.edu/

Genes (20):
RP11-644F5.10, RP11-147C23.1, FOXO6, SARNP, NAALADL2, CLNK, CAPRIN2, MSRA, SGCZ, BLOC1S1, CDH18, MOBP, RASGEF1B, ZFHX4, HNF4G, SZT2, RP11-762I7.5, TMEM52B, LINC02869, POM121L12

Gene set: Kyphoscoliosis and scoliosis
